# HBE1

Organism: Homo sapiens
Source: Harmonizome dataset Pathway Commons Protein-Protein Interactions
Set type: interacting protein
Association: protein-protein associations from low-throughput or high-throughput protein-protein interaction data
Measurement: association by data aggregation

hemoglobin, epsilon 1. The epsilon globin gene (HBE) is normally expressed in the embryonic yolk sac: two epsilon chains together with two zeta chains (an alpha-like globin) constitute the embryonic hemoglobin Hb Gower I; two epsilon chains together with two alpha chains form the embryonic Hb Gower II. Both of these embryonic hemoglobins are normally supplanted by fetal, and later, adult hemoglobin. The five beta-like globin genes are found within a 45 kb cluster on chromosome 11 in the following order: 5'-epsilon - G-gamma - A-gamma - delta - beta-3' [provided by RefSeq, Jul 2008] (NCBI Entrez Gene Database, 3046)

Genes (534):
AARS1, ABCE1, ACAT1, ACO2, ACP1, ACSM3, ACTC1, ACTN4, ACTR2, ACTR3, ADAMTSL4, AFDN, AIMP2, AK2, AKR7A2, ALDH18A1, ALDOA, ALYREF, ANKHD1, ANKRD17, ANP32B, ANXA1, AP2A1, AP2M1, AP2S1,
APOE, APRT, ARCN1, ARF5, ARL2, ARPC3, ATAD3A, ATP5F1A, ATP5F1B, ATP5F1C, ATP5ME, ATXN2L, BLVRB, BOLA2, BUB3, BYSL, CACYBP, CAD, CAPN1, CAPNS1, CAPRIN1, CAPZA1, CAPZB, CBL, CBX3,
CCAR1, CCT2, CCT3, CCT4, CCT5, CCT6A, CCT7, CCT8, CD2AP, CDK1, CFL1, CHCHD3, CHD4, CHMP2A, CHMP4B, CIRBP, CLIC1, CLTA, CLTC, CNBP, CNOT1, COASY, COPA, CORO1C, CPSF7,
CRKL, CSE1L, CSNK1A1, CSNK2B, CTSD, CTSH, CYCS, DARS1, DAZAP1, DBN1, DDOST, DDX1, DDX17, DDX18, DDX21, DDX39B, DDX3X, DDX42, DDX5, DDX6, DECR1, DHX15, DHX16, DHX30, DIAPH1,
DNAJC7, DNM2, DNMT1, DRG1, DYNC1H1, EBNA1BP2, EDC4, EEF1B2, EEF1D, EEF2, EFTUD2, EIF2S1, EIF3A, EIF3C, EIF3D, EIF3E, EIF3I, EIF3K, EIF3L, EIF4A3, EIF4E, EIF4G1, EIF4G2, EIF4H, ELAVL1,
EMD, EPN1, EPRS1, EPS15, EPS15L1, ERLIN1, ESD, ESYT1, ETF1, FARSB, FASN, FBL, FERMT3, FKBP4, FLNA, FLNB, FLNC, FLOT1, FSCN1, FUBP1, FUBP3, FUS, G3BP1, GALK1, GANAB,
GAPDH, GART, GCN1, GLRX3, GMPS, GNAI3, GNB1L, GOLGA7, GP1BB, GRB2, GSTK1, GSTP1, GTF2B, H1-10, H1-4, H2BC13, H3-4, H4C6, HADHA, HBA2, HBG1, HBG2, HBZ, HEATR1, HIP1,
HIP1R, HK2, HMGA1, HMGB2, HNRNPA0, HNRNPA1, HNRNPA2B1, HNRNPA3, HNRNPAB, HNRNPC, HNRNPD, HNRNPDL, HNRNPH1, HNRNPH3, HNRNPK, HNRNPL, HNRNPM, HNRNPR, HNRNPU, HP1BP3, HSD17B10, HSP90AA1, HSP90AB1, HSPA1B, HSPA5,
HSPA8, HSPA9, HSPB1, HSPD1, HSPE1, IARS1, IGF2BP1, IGF2BP2, IGF2R, IGHG1, ILF2, IMMT, INPPL1, IPO5, IPO7, IST1, ITGA4, ITGA5, ITSN2, KHSRP, KIDINS220, KIF2C, KPNA2, KPNB1, KRT16,
KRT19, KRT2, KRT6A, KRT8, KRT9, LARP1, LARS1, LDHA, LGALS1, LMNA, LMNB1, LONP1, LRPPRC, LRRC59, LSM3, LYPLA1, LYPLA2, MACF1, MACROD1, MACROH2A1, MAP4, MAPK1, MAPRE1, MARS1, MATR3,
MBNL1, MCM2, MCM4, MCM5, MCM7, MDN1, MEMO1, MIF, MRPL19, MRPL43, MRPS23, MRTO4, MTHFD1, MTREX, MYBBP1A, MYH9, MYL6, MYO18A, NAA15, NAA38, NACA, NAPA, NDUFA2, NDUFS1, NDUFS3,
NONO, NOP56, NQO1, NSUN2, NTPCR, NUCLEOLIN, NUDC, NUDT21, NUP155, NUP188, NUP210, NUP214, NUP93, PABPC1, PABPC4, PAFAH1B3, PAICS, PARP1, PCBP1, PCBP2, PCM1, PCMT1, PDCD10, PDCD6, PDCD6IP,
PDHA1, PES1, PFDN2, PFKL, PFKP, PFN1, PGAM5, PHB1, PHB2, PHF5A, PHGDH, PI4KA, PICALM, PIK3R2, PIN1, PLEC, PMVK, PNP, PPA1, PPIA, PPID, PPIH, PPIL1, PPP1CA, PPP1CB,
PPP1CC, PPP2R1A, PPT1, PRDX1, PRDX2, PRDX6, PRKDC, PRMT1, PRMT5, PRPF3, PRPF8, PRRC2C, PSMA1, PSMA4, PSMA7, PSMB1, PSMB2, PSMC5, PSMC6, PSMD11, PSMD12, PSMD13, PSMD2, PSMD3, PSMD9,
PSME3, PTBP1, PTGES3, PTPN11, PTPN23, PUM1, PYCR1, QARS, QKI, RAB10, RAB35, RAC1, RAC2, RACK1, RAN, RANBP1, RAP1B, RAP2B, RARS1, RAVER1, RBM14, RBM3, RBM4, RBMX, RCC1,
RCC2, RFC4, RPA1, RPL10, RPL10A, RPL11, RPL12, RPL13, RPL13A, RPL15, RPL17, RPL18, RPL18A, RPL19, RPL21, RPL22, RPL23, RPL23A, RPL26, RPL3, RPL30, RPL31, RPL32, RPL35, RPL38,
RPL4, RPL5, RPL6, RPL7, RPL7A, RPLP0, RPN1, RPS11, RPS13, RPS14, RPS15A, RPS18, RPS19, RPS2, RPS20, RPS21, RPS23, RPS24, RPS26, RPS27, RPS28, RPS3, RPS3A, RPS4X, RPS5,
RPS6, RPS7, RPS9, RPSA, RSL1D1, RUVBL2, S100A7, S100A8, SAR1B, SARS1, SART3, SCAP, SCRIB, SDCBP, SDHA, SDHB, SEC24C, SEC31A, SEPTIN7, SF1, SF3B3, SFPQ, SLC25A5, SLC2A1, SLIRP,
SMARCA4, SMARCA5, SMCHD1, SND1, SNRNP200, SNRNP70, SNRPD1, SNRPD2, SNRPD3, SNRPF, SNX3, SPTBN1, SRI, SRM, SRP14, SRP9, SRSF1, SRSF6, SRSF9, SSRP1, STAT5B, STIP1, STMN1, STOM, STON2,
SYK, SYNCRIP, TAGLN2, TARDBP, TARS1, TBC1D15, TCERG1, TCP1, TFAM, TIAL1, TMPO, TNPO1, TOMM34, TOP1, TOP2A, TPR, TRAP1, TTC9C, TTLL12, TUBB, TUBB4B, TUBB6, TUFM, TXN, TYMS,
U2AF2, UBAP2L, UBE2M, UBE2NL, UBL5, UBR4, UCK2, UPF1, UTP18, VAMP8, VAPA, VARS1, VASP, VCAM1, VCL, VCP, VDAC1, VDAC2, VIM, VPS35, VTA1, WDR36, XPO1, XPO5, XRCC5,
XRCC6, YARS1, YBX1, YES1, YTHDF2, YWHAB, YWHAE, YWHAZ, ZYX

Link: http://www.ncbi.nlm.nih.gov/gene/3046
